ZBTB37 (zinc finger and BTB domain containing 37)
Homo sapiens, ChEA3 tissue library, lung

Content: genes co-expressed with the factor in samples of this tissue

Co-expressed genes (300):
AGO3 REV3L SZT2 SFT2D2 SHPRH ZNF280D ZNF621 VPS13B MDM4 UBN2 ZNF37BP GK5 B4GALNT2 ADAM32 BAZ2B LRIG2 NOPCHAP1 DDHD1 INTU CLASP2 ZNF264 PEAK1 ALPK1 FRK CLN5
FER CCDC144BP CFLAR TIGD1 MBD5 ZNF562 ODF2L ERVW-1 PPIP5K2 ZNF445 ATXN3 ZNF493 FAM241A ATP9B FSIP2 NBPF9 MPV17L ANGEL2 TOR1AIP2 REL RPAP2 ASPA ZNF506 KIAA1328 ZNF224
FBXL20 ABCC9 KPNA5 FBXO15 KCNC4 NEDD4 ZSCAN30 MIPOL1 FAM228B RP11-1023L17.1 SPATA6L ACOT11 USP33 TUT4 ARID1B PUS7L SPTLC3 TBCK RP11-9J18.1 NPIPB4 ZNF471 CCDC125 SMAD2 HELB HERC2P9
ADAMTSL3 KLF8 ZNF780A CFAP69 KCNB1 CSPG4P12 HLA-DQA1 S100PBP C2CD3 SULT1B1 ZNF124 SCART1 SLC60A2 APOL4 PLEKHA5 TBC1D32 LCLAT1 ZC3H11D FRYL AAK1 ALG10B CCDC144A WDPCP TTC34 RP11-1023L17.2
RPS6KA5 OPHN1 BLTP1 MYLK3 ZNF587 STARD9 CYP3A5 NFX1 EPB41L4A TET2 SLC35E3 BRWD1 KANSL1L WTIP CYP46A1 DMD GTF2IP20 ZNF519 PDE4DIP TMEM212 RASEF ACSF3 HOOK3 STK33 SPG11
XAF1 MTRFR ABCA9 MAB21L3 CYB5R4 CTD-2554C21.2 PARP15 BLOC1S6 CAPS2 ABCA6 DGKH ASB3 ACADSB KMT2C CCDC122 CFAP54 TBC1D8B ASTN2 BMPR1A C4BPB CCDC30 UNC80 FTO RP11-47I22.4 CACNB4
ORC4 PCDHA4 HEMK1 RP11-536C10.3 STK3 ACSM2A N4BP2L2 MYORG CYB5R5 GOLGA8N SCAI TMEM45A CCDC169 ZNF670-ZNF695 RGPD5 FGF13 ZNF891 SCAND2P DNAJC10 AL023806.1 NEGR1 COL28A1 PGM5P2 TMEM182 MAPKAPK5
ATM ZNF736 ATP10B NXNL2 FNTA TEX35 EFCAB3 ANKRD36BP2 SHISA9 GADL1 PGBD2 LARGE1 NHLRC2 ZNF667 EYS RP11-484L7.2 SBF2 CYSLTR1 GOLGA2P5 GSTM2 ZDHHC15 HTN1 ELK4 CECR7 SRD5A1
C15orf40 PIK3C3 INO80C ALG11 SOD2 ZNF529 AP002962.1 MMS22L RP11-749H20.3 ASH1L TTC6 TEX9 ZFYVE16 IGFL4 NRDE2 ZNF793 SCD5 SLC38A9 DOP1A TCTN1 SMG1 DPY19L2P2 LPP BCAS3 CA5B
RDH16 DNM1P51 POTEC NAIP LRCH3 TMEM106B DYNAP RREB1 ZC3H6 FAM47E HNRNPA1P54 SHC4 CATSPER2 ZNF37A BBS5 RGMA METTL21A DPY19L3 MGA POLR2J3 MORC4 TTC7B NAALADL2 THUMPD1 EFCAB6
FAM221A NAPG APOL6 C4orf36 ZNF480 NR2C2 UNC13C L2HGDH ZKSCAN3 AL136097.1 FCRL5 PFN1P2 RP11-10O17.1 RAD51D ZNF844 WDFY3 PRDM5 KATNAL2 RP11-453N18.1 PLEKHA1 HYDIN2 ZNF451 SERPINA10 BMS1P1 EPPIN
TCAF2 RP11-307A17.2 CCSER1 POLR1HASP HLA-L ZNF788P NPHP3 PLEKHM3 ZNF8 MTARC1 MCF2L2 RP1-76C18.1 AKR1B15 DMXL1 SFXN2 PDE12 ZNF26 CASP10 SLC27A1 YIPF4 USP8 NUTM2D ZNF814 CNKSR3 SPINK9
